Organism: Homo sapiens
Source: ChEA3 tissue library, lung
Content: genes co-expressed with the factor in samples of this tissue

Co-expressed genes (300):
JMJD6, SDF2L1, MAP1LC3B2, TGIF2LY, IGLON5, RP11-126D17.1, RP11-321E2.7, UTS2, USP9YP35, NDUFB2P1, BRK1P2, KRTAP19-11P, RPS28P1, MTND2P7, RPL37P21, RP11-346K17.3, CRYGGP, AC132479.4, RP13-577H12.3, RPL30P9, RP11-136I13.2, RP11-332E19.1, RP11-528A4.3, DPPA5P2, RP5-1108M17.5,
RP11-421N10.1, RP11-285A15.1, RP5-1033K19.2, KRTAP19-8, AC083760.1, ZNF736P8Y, DPRXP7, MTCO1P43, RP11-218E15.1, PGAM1P1, RPUSD4, TOMM22P5, RP11-58H15.3, RP11-485B17.10, CASP1P1, OR8S21P, POLR3KP1, PRR32, FAM90A16, OR4A44P, RP11-511B23.4, OR10Q2P, PCMTD1P1, CCNG2P1, TCEA1P1,
MTATP6P14, WHRN, RP4-800G7.3, RP11-684B20.1, RP11-46D6.4, OR8H3, DEFB121, RP11-119H12.1, CDRT15P10, CIAO2AP1, RP11-707M1.7, OR5D3, OR5AN1, RFPL4AP7, TAAR4P, SFPQP1, UBE2WP1, RP3-425C14.7, RP11-15D14.1, MED15P5, RPS7P6, RBMY1A3P, H1-8, MTND4P3, TBC1D3P4,
OR5AC2, RP1-92C4.1, SSX9P, CTC-451A6.5, AC062016.1, CTD-2183H9.7, RANP7, OR2H4P, AC009237.5, NIPA2P5, CEACAMP4, RP3-508D13.1, RP11-467J12.3, KRTAP10-11, AC012314.19, AC006026.1, RP11-281O15.2, RP11-323C15.1, OR5D18, AC008264.4, CTC-436K13.4, RPL30P3, CDY3P, OR6Y1, AC093166.2,
RAF1P1, CCNJP1, RP11-294C11.10, HNRNPA3P13, TUBB8P5, RPL5P2, UBE2D3P1, RP4-700A9.1, RP1-180M12.1, AC011515.2, OR4C4P, GOT1L1, RP11-74D3.2, RP11-504E21.1, RP11-144M17.1, RP11-113D19.9, NACAP5, OR4A21P, RP11-747I9.1, CDC42P5, VCF1, RBMY2TP, RP11-578F21.2, FAM90A23, OR7E145P,
OR5J2, LYPLA2P3, RP3-378P9.2, USP9YP14, KRTAP10-10, IFNA21, COPS8P3, PRAMEF11, OR7C1, OR10A5, RPS17P15, RAC1P2, OR1F12P, HMGB1P30, KRTAP4-3, RP11-386B1.1, RP11-231I13.2, TRIM53CP, RP11-561N12.8, RP11-347H15.1, RP11-986E7.2, PGCKA1, RPL7P28, OR8B12, RP13-619I2.2,
CTC-523E23.10, OR51F1, ENO1P3, RP11-119H12.4, SLC3A2, RP11-592H6.3, COX14, CTC-394G3.2, CTC-320C6.1, RP11-157L10.1, USP9YP13, SPG21, ADIPOR1P1, MYF6, RP11-458F8.1, OR7E33P, SERPINA13P, MRGPRX3, SIGLEC20P, DNAJB9, RP11-1072N2.2, RGPD3, RP1-95L4.2, ZNF705CP, CTD-2015B23.2,
TMEM167AP1, RP13-313G19.2, MANF, VSX2, OR8F1P, IMMP1LP1, RP11-14K2.1, RPL23AP38, AC019129.1, HERPUD1, RP11-41L14.1, RPS20P10, NKAIN3, RBCK1, CTD-2516K3.3, PRELID3BP6, RP11-209D20.2, SELENOS, PRAMEF2, MGAT2P1, TBPL2, OR13C6P, RPS20P21, AL645728.1, HILPDA,
KATNBL1P1, VDAC2P1, OR7E106P, RP11-502M1.1, TRGJP1, SQSTM1, RP1-197J16.2, HSPA5, RP11-349G13.3, RP11-698E18.1, AC016908.1, ASTE1, RP11-383G6.4, RP1-303A1.1, USP17L13, NR1H2, RP11-203F10.1, BLVRB, RPL3P11, CEBPG, TRBJ1-1, PHB1P18, RP11-46I1.2, ACTG1P13, TP53AIP1,
HSFY3P, ART2BP, HSPD1P15, AMZ2, TNFSF4, PREB, RPS5P3, AC005786.3, RP11-164N20.2, SLC35B1, RP11-301G19.2, AC069213.4, AC074338.4, AC093826.1, RP11-572P18.2, DERL2, CTC-512J14.7, CYP4F27P, AC002366.3, RGPD4, MARK2P6, PDIA4, SEPHS2, RP11-34P1.1, NDUFB11,
OR1E1, TRIB3, RP11-114H24.2, RP11-432F4.2, GNG4, RP11-261C10.8, USP9YP2, OR2V1, FICD, MS4A6E, PIEZO1P2, USPL1, SLC2A13P1, AC133141.1, MMD2, HKDC1, KRT83, MTND2P13, CTD-2336O2.2, BTF3P10, KLC3, MTCO3P38, AC107081.1, GMPPB, CYSTM1,
THAP12P2, ABC12-47964100C23.1, OR4F17, GHC-1077H7.2, LDHAP4, ECH1, RP11-758H6.1, RP11-38O14.5, NFKBIB, CTB-52I2.3, GOT1, RIPK2, FFAR1, PPY2P, AARS1, POR, RP11-49G2.4, BEND3P2, LMAN2, TRBV19, RP11-25J3.2, RP4-591B8.2, NFKBIE, OFD1P8Y, RPL7AP31

Transcription factor: DDIT3 (DNA damage inducible transcript 3)
